GPR18 (Homo sapiens): relations recorded in curated interaction databases

GPR18 interacts with ALDH3A1 (IntAct/BioGRID) [PMID 26186194, 28514442, 33961781]; ARG1 (IntAct/BioGRID) [PMID 26186194, 28514442]; CALML3 (IntAct/BioGRID) [PMID 26186194, 28514442]; CALML5 (IntAct/BioGRID) [PMID 26186194, 28514442, 33961781]; CASP14 (BioGRID) [PMID 33961781]; CNR2 (IntAct) [PMID 29870711]; CPA4 (BioGRID) [PMID 26186194, 33961781]; FLG (BioGRID) [PMID 26186194, 33961781]; HAL (IntAct/BioGRID) [PMID 26186194, 28514442, 33961781]; NCCRP1 (IntAct/BioGRID) [PMID 26186194, 28514442]; POF1B (IntAct/BioGRID) [PMID 26186194, 28514442, 33961781]; SERPINB3 (IntAct/BioGRID) [PMID 26186194, 28514442, 33961781]; SERPINB4 (IntAct/BioGRID) [PMID 26186194, 28514442, 33961781]; SERPINB5 (IntAct/BioGRID) [PMID 26186194, 28514442, 33961781].